Organism: Rattus norvegicus
Source: Rat Genome Database disease ontology annotations
Evidence codes: ISO sequence orthology

Genes annotated directly (2):
- Icam1 (intercellular adhesion molecule 1): ISO PMID:9415270
- Kcnj8 (potassium inwardly-rectifying channel, subfamily J, member 8): ISO PMID:11984590

Disease: Prinzmetal angina
A coronary artery vasospasm characterized by spasms of the coronary arteries that occur while at rest, generally late at night or early in the morning, resulting in severe chest pain with preserved exercise capacity.
Identifier: DOID:0111151
Synonyms: angina inversa; Prinzmetal's angina; Prinzmetal's variant angina; Prinzmetals angina; variant angina; variant angina pectoris
Parent terms: is a coronary artery vasospasm; is a intermediate coronary syndrome
